# sleep disorder

Organism: Homo sapiens
Source: DISEASES (Jensen lab), experiments channel; confidence from 1 to 5

A disease of mental health that involves disruption of sleep patterns.

Genes annotated directly (2):
- RXFP2 (relaxin family peptide receptor 2): confidence 0, TIGA
- GRM3 (glutamate metabotropic receptor 3): confidence 0, TIGA

Genes annotated directly: confidence 1, TIGA (1225):
TMX2, MSANTD3, HHLA1, PHETA2, ATP6V1G2, SH3PXD2A, PCDHA13, KRABD1, RGS8, HCAR1, CCDC25, USP33, CASD1, MAN2B2, SPMIP2, CAGE1, RPL10A, SNAPC5, DEFB116, MAPK1, DCDC1, RHCG, AQP12A, PTPMT1, RRN3,
DLX1, KCNB1, TAPBP, LRGUK, LSM8, PHF21A, PEMT, BTBD7, C17orf58, NTF3, OR14J1, PDLIM3, BCAP29, POLR1C, GCDH, KIF2A, BEGAIN, TMEM33, PRDM1, CFAP46, CAPZA2, SMAP1, ZNF324B, WDPCP, CYP2D6,
CIZ1, NECAB1, HRH1, CAB39L, SPAG5, MSH6, PRDM15, KCNG2, ESCO2, SIL1, POFUT1, RRM2B, ZCCHC4, MAPK8IP1, IGSF1, NBEAL1, ACRBP, PCDHA12, LRRC53, ANKRD50, CNOT2, ZDHHC5, NUP160, ARRDC5, CCND3,
CALCOCO2, FGF14, OAZ3, LHFPL3, EGR3, CNNM2, SGO1, SMTNL1, PDLIM2, LRRTM3, SLC17A2, RHOD, PRPF3, PGM3, ICA1L, TPM3, FCN1, UNC119, IGF2BP1, COX7A2L, SDF2L1, LDHD, DCAF1, HLA-B, HDX,
PSMD14, NUCB2, SLC25A28, PRRC2A, C11orf86, CLEC3A, THUMPD1, DEFB119, KCTD16, ZWILCH, SCARA3, FARP1, ARNT2, CST6, MAGI1, C6orf47, MAGI2, NLRP11, GLB1L3, BTN1A1, GALNT2, IL17D, PDE1C, UNC5A, PPP3CA,
MARF1, ZNF311, OR2J1, AGBL1, ATP2C1, RPS6KA6, GFM1, RC3H1, GLIS3, UNC5CL, H4C2, GABRB2, COG6, EIF1AD, MNT, CLSTN2, ADRM1, CNOT12, CSMD3, ZNF804B, SETDB2, SND1, RNPEP, PTPA, ALAS2,
SERPINC1, CNKSR2, LEKR1, HK1, SV2B, SLC43A3, PCDH12, VRK1, STOX1, CCDC175, RSPH9, DEFB124, LCN2, MAST1, PPP2R2C, PCDHA10, CISH, OR2B2, DNAH8, WDR36, DEFB121, APBB1, HM13, BTN3A2, ABHD16A,
PDK3, USP47, SYT3, LRWD1, PPARD, ELMOD1, P4HB, YDJC, ILDR2, C2CD4D, B3GALT4, UTP25, RIIAD1, PEBP4, SLC35B4, LMBRD1, TMIGD1, RPRD2, KCTD18, ZSCAN20, HAT1, MAG, ADGRB2, ZNF584, NXF1,
MAP3K9, SHROOM4, UQCRHL, ATG5, CYP17A1, BLMH, VSTM2A, COX5B, KIF22, CCDC62, PTPN11, WDR27, TMEM41A, FLOT1, PKN2, UBE2W, GATA5, FFAR3, ZG16B, CCP110, PACSIN3, SMPD1, ZNF536, DIS3L, TNC,
H2AC17, LAMA5, KCNQ3, FUBP1, SORBS2, CCKBR, HRH2, NFKB1, VSIG10, GPR27, MEGF11, PLIN3, RPL4, B3GALT1, MAB21L4, ZNF132, FXR1, ATP5MJ, EPHB1, P2RY13, MRPS18A, CARF, FBXL13, CFAP43, NPIPA5,
POLR3H, SLC25A12, HKDC1, MLF1, CIART, ARHGEF6, FGFR4, GATB, ACTR1A, RAP1GAP2, KCNC1, RPEL1, NPIPA1, FAM180B, ZFHX4, DECR1, ZFP82, PTGES2, OGFOD1, EYS, PPP1R3A, PPP1R9A, POGK, PRIMA1, EPB41L4A,
PSMB2, COG5, WBP2NL, PRSS41, TEX10, OR10C1, SLC12A5, DNAL4, CABLES2, GADD45GIP1, PTPRT, UTS2, ADH4, PC, TENM2, BTRC, DYNC2LI1, AIF1, RPS21, OSBP2, SUN1, WDR46, ABCB10, BCL7B, ACACA,
SORCS2, CYB561, REV1, OR5V1, ZBTB37, KIFBP, C15orf61, LRFN4, SGCZ, CD40, URB2, IPO11, PCDH1, C8orf58, THOC3, CALHM2, ATP5MC1, PCDHA3, PCNX1, THSD8, GAL3ST3, RTBDN, RAP1GDS1, GPR22, TUBB,
SGO2, PBK, EPHA7, METAP1D, RAD51B, UNC79, VAT1L, SRR, FBXW4, CFAP141, FARSA, RNF225, CSE1L, ZBTB22, LARGE2, ATOSA, MLXIPL, VGLL4, SCGN, DELE1, UPP2, KCNMB2, NCS1, ACACB, LST1,
SLC35D1, FBXL4, KLHDC4, GPX6, FANCE, ITGA5, OR6Q1, DPCD, HOXB5, RFPL4AL1, GNG13, REM1, PIGS, VPS8, ITGBL1, ZNRF1, GPR135, C1GALT1, IP6K2, TRUB2, KLF1, SLC6A12, PRKAR2A, ZNF790, ZBTB46,
CWF19L2, THAP5, NF1, HOOK2, HPX, KIF26B, SERPING1, CSTPP1, ADGRB3, SUPT6H, GTF2B, H2BC1, EFCAB5, MED27, IFNL3, KCTD5, CCDC116, GIN1, LRRC70, SPAG16, GCC1, SUFU, CCNL1, SLC24A5, SHMT2,
MRPS21, SPOCD1, CUEDC2, NOX4, LCTL, TTC39C, HOXB1, NRXN1, OR2B6, METAP1, CARMIL1, PEF1, PCSK2, H2AC1, AS3MT, IMMP2L, COL16A1, BNC2, RASA4B, DUSP13B, UBE2L6, TMA16, MARCHF10, ZNF585B, CNGA4,
RUNX1T1, KIF18B, CAPRIN1, PDE7B, PLEKHA7, OSBPL2, BMERB1, RBM15B, HLA-F, H3C11, PCDHA6, DNAJB4, COL28A1, GPC6, NFKB2, POLA1, OR11A1, NBN, MIER1, DDX56, NFE2L2, SLC25A34, DDB2, UIMC1, STK24,
ZNF446, PRSS21, CD22, RASGEF1A, PLEKHM2, FAM185A, CUX1, KBTBD4, CALB1, TAMM41, NCOA5, FAM120A2P, HOXB4, GNPDA2, SEPHS1, SLC6A4, PDCD6IP, TARS2, TNNI3K, POFUT2, ALYREF, C1orf53, SLK, CABYR, AQP12B,
KAT2B, MT4, DENR, SUN2, GABRA6, DNAJB7, MED28, GRM7, NTNG2, GRP, FASN, KIAA0319L, HAX1, DIO2, ZNFX1, OSBPL1A, BTN3A3, GLO1, SLC22A24, ANXA3, DNASE2, ROBO2, STAU2, SLC17A4, KCNJ11,
NSRP1, TIPIN, NFKBIL1, AGBL4, GASK1A, GPR87, AMZ1, STAU1, ZNF143, NT5C2, ABHD2, GSTO2, NPAS4, NAALADL2, DLG2, COPZ1, RLBP1, IQSEC3, NTAN1, NXPH4, GPR42, RGSL1, PRSS27, DCAF4L1, C1QL1,
ABI2, EEF1AKMT1, NDST3, C10orf143, SP4, ZNF804A, SFMBT2, DNAH9, OLFM1, JUN, SSR1, ALPK1, ABCG5, DOP1A, TTC9, PAGR1, TSPAN5, SYT14, DEFB118, SDE2, L1TD1, SRSF6, RREB1, SLC17A3, TRIM38,
RGL2, TOX, FRY, NCCRP1, SH3GLB2, MAP2K5, MED19, ZFP1, OR12D2, LTAP1, SAMD12, DNAAF5, AGBL2, RPL22L1, UGGT2, ZAR1L, IER5L, ERBB4, DOLPP1, PIK3AP1, COL1A2, SGIP1, SHANK1, SOX5, FREY1,
NPTXR, SLC17A1, SDF2, NEK11, TIFA, ADO, ZNF383, NRXN3, BCAS3, CTNNA3, HLA-A, GPAT4, MICB, NRG1, ACTL8, CEMIP, RASD1, TRAF3IP2, WBP1L, CBX6, GUF1, H3C1, CTDP1, ALDOC, C2CD2,
PRSS12, TCF12, B3GAT2, FAT4, CLEC11A, VPS26A, RAB2A, OR2W1, NUDCD3, SLIRP-OT1, PRKG2, PCDHA8, ZBTB45, CALR, PRKRIP1, DNM1, PCDH20, MSRA, GPANK1, ARX, FCHSD2, GDPD3, KIF1A, RWDD2A, OR2J2,
KYAT3, PROCA1, DDI2, UBE2Z, ATG16L2, H3-3A, NEURL1, LAMC3, FBXL15, ANKRD44, UBE2L3, EBF3, PCDHA7, SWI5, JKAMP, NDUFS3, GNA12, RNASEL, TBR1, BBS2, CTTNBP2, APEX2, MAZ, H2AC4, PGBD5,
PAK4, VPS33B, EIF4E, MAP2K1, YPEL4, SEC23A, IPO7, RNASEH2A, RCC2, GPR84, MED12L, NFIX, POLG, PICALM, SMAD5, DEFB123, ENTPD7, SPDYE6, HSD17B6, SYCE2, IMPDH2, TM9SF3, HK3, FPGT, P2RY12,
LRRC4, KCNMB4, GEMIN2, NR2F1, MDFIC, SLC26A6, LIME1, LINGO4, DGKI, ABHD17C, ACBD3, ELOC, RFX3, CTNNA1, RARB, ZNF850, RASGEF1C, MEF2C, PACRG, FBXO33, BTN3A1, DNAI4, ARHGDIA, CDH22, AJAP1,
WFS1, RIOK1, TBC1D7, POC1B, IFNL1, FBLIM1, ARHGEF7, ELOB, PRRT2, LDB2, CYP20A1, SYT13, DNAJC24, NCR3LG1, RGS16, USF2, BAG6, JMJD1C, PROK2, OR2H1, EIF5, TPD52L2, NDUFA6, BTN2A1, COL7A1,
OS9, NOCT, NTM, PCDHAC1, NREP, SORBS3, FBXO21, PRSS33, ONECUT1, H2AC16, H1-1, TIMM17A, NUDT3, ABRA, SGSM2, IGSF10, DOCK3, BCL11B, FHIT, CA5A, DDX18, MAP1B, OR2J3, UBAP2L, DDX27,
WDSUB1, PTBP2, ATP8B2, H3C12, MZF1, TAF8, TEX47, BORCS7, LRFN5, HTR1F, FNDC3A, LRFN2, MAEL, PCDHA2, DDX39B, WDR25, FAM117B, MAPKAPK3, TAF5L, ACSM3, PCDH15, ZCCHC7, TRDN, TRIM32, CSNK2B,
GPR171, GOLGA2, SLC30A9, SLC6A1, TCF20, GPR107, ACSM1, PCDHA4, OR12D3, TRO, SMIM30, RTEL1, AFF3, FAM187B, ZFP36L1, SUPV3L1, ETNK1, PCSK5, PDP1, SMIM32, ATL2, INPP5A, CAVIN3, STN1, ABCC2,
LTB, KMT2E, FGF12, RORB, TDRKH, EVI2B, PNPLA8, HMCN2, BLTP2, LXN, SLCO3A1, KCNB2, ADCY2, EVI2A, FHIP1A, ING4, HOXB7, CDH6, TKTL2, KLHL34, ABT1, RTN1, IFNL2, C6orf120, APOM,
MED9, SNX16, POM121L2, NR3C2, ZNF662, NCR3, PPP3CC, NRG3, RELB, BIN3, GPX5, FKBP5, IFT88, DUSP6, KBTBD2, SEC11C, UBE2M, ARHGAP21, PAGE2B, ADAD1, FANCI, NAGA, FFAR1, PCDHA9, DIMT1,
RPH3A, P2RY14, LY6G5C, GALNT17, RTN4RL2, SCFD2, SSRP1, EML4, GMFG, ZMYM4, LRRTM2, CCAR2, SLC6A15, SBSPON, RBMX, EN1, CHD7, ZNF875, PTN, ARHGAP10, ADGRL3, TSR1, MRTFA, HLA-G, PRPF18,
POLR2J, PFKFB1, TLL2, RIPK4, BLTP1, PKDCC, RORC, CELF3, CSGALNACT2, C1QTNF4, PDXDC1, COX8C, IL1RN, AUTS2, PRKN, SBK3, POU6F2, ATG7, ALKBH4, CHST1, UBD, ARF5, NCOR2, LATS2, CSMD1,
SAMD8, TRAPPC6B, PSMB1, COMMD7, ABTB2, DKK3, DAPL1, HLA-C, TNFRSF6B, FAM120B, GPR32, MRPS27, GBF1, BRINP1, TFAP2E, SCAND3, OSGIN2, NFIB, PHACTR1, SPOPL, EXOC4, NCKIPSD, MARCHF1, ADH5, RPS5,
ASTN2, CBLC, PRTFDC1, PAFAH1B1, ALKBH8, GIP, HOXB8, BTN2A2, TRIM27, ZNF346, KDM2A, OMG, HAMP, CD47, RNF14, RBM12B, RAB11FIP4, ST13, MYO16, ANAPC4, SHISA6, HCAR3, SBK2, LY6G5B, ZFP14,
AGXT, SYCN, SLC2A4RG, FYN, DDX21, CAMK4, ABHD16B, BEND7, RBBP8NL, NRSN1, RSRC1, RPS10, TNF, NFE2, PRG2, LTA, CPLX2, PAX4, DAXX, CDIPT, IQCH, ZNF521, SAMD4B, ADH6, HOXB3,
SRRM2, ANTXR2, TICAM1, RAD23A, BAZ1B, AAGAB, ZNF322, PP2D1, CFAP90, SGCE, RGS18, VAMP3, TBX6, SH2B2, NKAIN2, ANO2, THEM5, GPA33, MVP, CNTNAP5, DLX2, FOXN1, COXFA4L2, ARFGAP2, MRPL9,
CNTLN, BPTF, CTNND1, PCDHA5, WDR12, DDX55, GIPC2, XPO4, CADM2, ADAP1, C17orf78, RNF130, INSL5, PRG3, HOXB6, THEM4, TMEM82, CUTC, C3orf70, MGST1, TADA1, CAMTA1, UGP2, COX19, PATJ,
KCND2, REEP3, MAPK3, ACTR1B, RAB11FIP3, SLC68A1, HNRNPA1, SLC13A2, TMEM131, EXO5, NPC1L1, ADGRA1, DLL1, CGGBP1, B4GALNT2, LRP1B, OR1L6, CGNL1, SFR1, VPS37D, LHFPL6, TMEM89, ZG16, DAND5, ZNF585A,
RASL11B, FBXO11, EIF5A2, CBX5, THSD7B, LHX9, PSD, YPEL1, ARHGEF10L, KIAA0825, H2BC15, COX15, TERF1, YIPF7, NKX6-2, VWC2L, TBL2, DAG1, INVS, ZNF324, MCCD1, SLC66A2, TMED4, AQP10, SLC35C1,
RPS13, ZNF184, DPYD, H4C1, P2RX3, ERI2, TMEM70, NUP210L, SETD3, TMED2, NCDN, HBP1, PCDHA11, CAMK1D, KNDC1, OR9Q1, HOXB2, SYT12, NAT10, CRYL1, PEX16, ORAI2, SLC7A5, LRFN1, SORCS1,
CRY2, CCAR1, LRMDA, ZBTB21, SPRY4, CLUH, HCRTR1, CDADC1, PRKAR2B, UQCRC1, CDK18, NR1H3, LUZP2, MED30, PER3, EXT1, AGPS, DARS2, H1-5, DNAH11, QKI, DDX50, H4C13, TCF7L2, PAGE2,
IER3, TEAD3, PSD4, PEG10, PPIL2, L3HYPDH, POLL, MCHR1, OR2B3, B3GAT1, INA, MPV17L, WNK2, SDCCAG8, GRIK3, LSR, DUS4L, EIF4E3, TWIST2, AP1AR, ARAP3, OR9Q2, C19orf81, FNBP4, NDFIP1,
PI4K2B, CDH13, NUDT21, SNF8, BBLN, H2BC17, AK5, TULP1, CCDC68, SLC27A5, ZMAT3, METTL16, PHC2, CLP1, BUB3, SETBP1, CHMP2A, PCYT1B, ADCK1, CCDC93, SLC26A4, IGF1R, RCE1, OR9I1, TMCO5A,
YPEL3, HNF4G, DOCK4, HOXB9, CRAT, CALHM1, FNIP2, NSD1, TEX29, OPALIN, DNAJC1, DGKB, LEMD1, CSMD2, PCDHA1, PFDN6, ZNF717, ASTE1, MARS2, ZNF567, TRIM28, CELSR3, MANF, BANF1, GSTO1,
MTCH2, MRGPRX3, FSCN3, GET4, SMDT1, NEXN, C2orf92, ZNF385A, ELF2, CATSPER1, KCNQ5, ZGPAT, WDR59, ME1, SSH2, ZAP70, TESC, NCAM1, MIGA2, EGR2, LPAR5, GLB1L2, LSM5, AVL9, ARFRP1

Genes annotated directly: confidence 2, TIGA (625):
ABCB9, ABCF1, ABCG8, ABHD5, ABL1, ACBD4, ACKR5, ACO2, ACTN3, ADAMTS18, ADARB1, AGAP2, AKAP6, AKT3, ALDOA, AMFR, AMIGO3, ANAPC11, ANKS1A, ANO10, ANTKMT, APEH, APOC1, APOC2, APOC4,
APOE, ARAP1, ARB2A, ARCN1, ARHGAP15, ARHGAP9, ARHGEF25, ARL6IP4, ASB1, ASB3, ASCC3, ASPHD1, ASPSCR1, ASXL1, ASXL3, ATAT1, ATP23, ATP2B2, ATP5MG, ATP5MK, ATP6V0A2, ATP6V1G3, AVIL, B3GLCT, B4GALNT1,
B4GAT1, BAG5, BAK1, BANK1, BAZ2B, BBS1, BCAM, BLM, BLTP3A, BOLL, BRINP3, BRMS1, BSN, BTBD9, BYSL, C20orf203, C2orf69, C3orf18, C3orf62, C6orf136, C8B, CA10, CACNA2D2, CAMKV, CAPN15,
CARD11, CCDC106, CCDC148, CCDC166, CCDC178, CCDC187, CCDC71, CCDC78, CCDC87, CCDC92, CCM2L, CCS, CCSER1, CD248, CD276, CD302, CD4, CDCA3, CDH8, CDHR4, CDK2AP1, CDK4, CELF1, CENPX, CES5A,
CHADL, CHCHD3, CHRM1, CHTF18, CIAO3, CIBAR1, CIMIP7, CKB, CLPTM1, CNIH2, CNTN5, COA8, COPS7A, COQ10B, CPPED1, CRB2, CTDSP2, CTSF, CUTA, CYB561D2, CYP27B1, DAB1, DCAF16, DCAKD, DCC,
DCTN2, DCXR, DDIT3, DHX16, DIAPH3, DNAH10, DNAJB9, DNAJC19, DOC2A, DPP3, DTNA, DTX3, DUS1L, DUSP29, EEF1AKMT3, EEF1D, EFNA5, EGLN3, EHHADH, ELAVL2, ELP4, EMCN, EP300, EPN1, EYA2,
FAM120A, FAM120AOS, FAM184B, FBXL16, FBXL17, FES, FIBCD1, FIMP1, FIZ1, FMNL1, FOXN4, FOXP1, FOXP2, FRS3, FURIN, GABBR1, GFUS, GLI1, GMPPB, GMPS, GNAI2, GNAO1, GNAT1, GNB3, GNL1,
GOLGA6A, GPC5, GPR139, GPR162, GPR21, GPRC5B, GPRIN3, GPS1, GRIA1, GRIK2, GRM5, GSDMD, H1-2, H1-3, H1-4, H1-6, H2AC6, H2AC7, H2AC8, H2BC10, H2BC3, H2BC4, H2BC5, H2BC6, H2BC7,
H2BC8, H2BC9, H3C4, H3C6, H3C7, H3C8, H4C3, H4C4, H4C5, H4C6, H4C7, H4C8, HAAO, HACE1, HAGHL, HAPSTR1, HCK, HDDC3, HEMK1, HES6, HEXIM1, HEXIM2, HFE, HHLA2, HIP1R,
HIRIP3, HMGA2, HS6ST3, HSPD1, HSPE1, HSPH1, HYAL1, HYAL2, HYAL3, IFRD2, IFT46, IFT54, IFT57, IGSF11, IGSF9B, IHO1, ILRUN, IMMP1L, INHBC, INHBE, INKA1, INO80E, INSYN1, IP6K1, IP6K3,
IPO9, IQCK, ISLR2, ITPR3, IZUMO3, JMJD8, KAT6B, KCNAB1, KCNG3, KCNIP4, KCTD10, KCTD13, KDM4B, KIF3B, KIF5A, KIFC1, KLC1, KLC2, KLF7, KLHDC8B, KMT2A, KMT5A, KNOP1, KSR2, L3MBTL2,
LAG3, LAMB2, LCORL, LEMD2, LHX3, LIN28B, LMOD1, LOXL1, LRP1, LRPPRC, LRRC45, LRRTM4, LSAMP, LSMEM2, LY75, MACIR, MAD1L1, MADD, MAFG, MAIP1, MAN1A2, MAN2A2, MAP3K13, MAP3K14, MARCHF7,
MARCHF9, MARK3, MARS1, MAS1L, MBD6, MCRIP2, MDC1, MDFIC2, MDGA1, MED20, MEIS1, METRN, METTL1, METTL26, MISO1, MLF2, MLLT10, MLN, MMAB, MMRN1, MOB4, MOG, MON1A, MON1B, MPHOSPH9,
MRM2, MROH6, MRPL11, MRPS18B, MSLN, MSLNL, MST1, MST1R, MTA3, MTRFR, MVK, MYADML2, MYBPC3, MYH15, MYO1A, MYO1H, NAA80, NAB2, NAPRT, NAV1, NCAPG, NECTIN2, NEGR1, NEK7, NEMP1,
NFYC, NHLRC4, NLGN1, NLGN4X, NLRP9, NMT1, NOL4, NOL4L, NOS1, NOTUM, NPAS3, NPB, NPRL2, NPTN, NRM, OGFOD2, OLFM4, OR1K1, OR2H2, OR5C1, OXER1, OXR1, P3H3, PACS1, PACSIN1,
PAM, PAX5, PAX6, PAX8, PCDH8, PCDH9, PCGF6, PCLO, PCYT2, PDCD11, PDCL, PDE2A, PDE4B, PELI1, PELI3, PER2, PGC, PHF1, PHF2, PHF5A, PHLDB1, PIANP, PIGQ, PIK3C2A, PIP4K2C,
PITPNM2, PKP4, PLA2R1, PLCD3, PLCH1, PLCL1, PML, POLR1H, POMGNT2, POU5F2, PPA2, PPIP5K2, PPP1R10, PPP1R11, PPP1R13B, PPP1R18, PPP4C, PRC1, PRICKLE4, PRR16, PRR3, PRR35, PRSS16, PSMC3, PTMS,
PTPRD, PTPRS, PURG, PYCR1, PYCR3, QARS1, QRFP, QRICH1, QSOX2, R3HDM2, RAB1B, RAB40C, RABGAP1, RAC3, RANGAP1, RAPSN, RASGRP1, RASSF1, RBFOX1, RBM14, RBM4, RBM4B, RBM5, RBM6, RBX1,
RC3H2, RCCD1, RDH16, RFC5, RFLNA, RFNG, RFPL4A, RFTN2, RHBDL1, RHOT2, RILPL1, RILPL2, RIMS3, RIN1, RNF123, RNF39, RPP21, RPUSD1, SAAL1, SALL1, SAMD5, SASH1, SBNO1, SDK1, SDR9C7,
SEMA3B, SEMA3E, SEMA3F, SEMA6D, SERGEF, SEZ6L2, SF3B2, SHISA4, SIM1, SIRT7, SKIDA1, SLC22A6, SLC22A8, SLC25A17, SLC26A10P, SLC29A2, SLC33A1, SLC38A3, SLC39A13, SLC39A8, SLC3A2, SNCA, SNRK, SNRNP35, SNRPC,
SNX29, SORCS3, SPATA16, SPATA19, SPATA32, SPATS2L, SPDEF, SPI1, SPTBN2, STAC3, STARD10, STAT6, STOML1, STRBP, STUB1, STX5, SYCE1L, SYNGAP1, TAC3, TAF11, TAF5, TANC2, TANK, TAOK2, TBC1D21,
TCF4, TEF, TET2, TEX15, TEX54, TFEB, THSD7A, TIGD5, TLCD3B, TLR4, TM9SF4, TMEM106B, TMEM115, TMEM151A, TMEM161B, TMEM219, TMEM25, TMEM250, TMEM64, TMEM67, TOB2, TOMM40, TOMM6, TOP6BL, TOX3,
TPH1, TRAIP, TRIM10, TRIM15, TRIM26, TRIM31, TRIM39, TRIM40, TRMT61A, TRPC7, TSFM, TSLIG3B, TSPAN31, TTC36, TUSC2, TYR, TYW5, U2AF2, UBA7, UBE3B, UBR5, UHRF1, UNC45A, UNC5D, UQCC2,
USP19, USP4, USP49, USP5, USP7, VPS35L, VPS37B, VPS54, VWDE, WDR24, WDR74, WDR90, WFIKKN1, WRN, WSB2, XKR7, XPNPEP3, XRCC3, YIF1A, ZBTB26, ZBTB39, ZBTB6, ZBTB9, ZC3H3, ZDHHC24,
ZFAND3, ZFP57, ZFP64, ZFYVE21, ZIC1, ZIC4, ZMYND10, ZMYND8, ZNF260, ZNF382, ZNF384, ZNF461, ZNF524, ZNF529, ZNF566, ZNF579, ZNF580, ZNF581, ZNF623, ZNF664, ZNF684, ZNF707, ZNF784, ZNF865, ZNG1B

Further genes annotated to more specific terms (26):
- CCDC167 (coiled-coil domain containing 167)
- CD164 (CD164 molecule)
- CMTR1 (cap methyltransferase 1)
- CRBN (cereblon)
- FTO (FTO alpha-ketoglutarate dependent dioxygenase)
- GPR83 (G protein-coupled receptor 83)
- HOXB13 (homeobox B13)
- IZUMO1R (IZUMO1 receptor, JUNO)
- LKAAEAR1 (LKAAEAR motif containing 1)
- MRE11 (MRE11 double strand break repair nuclease)
- MYT1 (myelin transcription factor 1)
- NPBWR2 (neuropeptides B and W receptor 2)
- NUP37 (nucleoporin 37)
- PARPBP (PARP1 binding protein)
- PCMTD2 (protein-L-isoaspartate (D-aspartate) O-methyltransferase domain containing 2)
- PIK3R4 (phosphoinositide-3-kinase regulatory subunit 4)
- PMCH (pro-melanin concentrating hormone)
- PPIL6 (peptidylprolyl isomerase like 6)
- PRAC1 (PRAC1 small nuclear protein)
- PRAC2 (PRAC2 small nuclear protein)
- RGS19 (regulator of G protein signaling 19)
- RPGRIP1L (RPGRIP1 like)
- SKOR1 (SKI family transcriptional corepressor 1)
- SUMF1 (sulfatase modifying factor 1)
- TCEA2 (transcription elongation factor A2)
- TTLL6 (tubulin tyrosine ligase like 6)

Identifier: DOID:535
Synonyms: long sleeper syndrome; non-organic sleep disorder; sleep disorders; Sleep Related Neurogenic Tachypnea; Sleep Wake Disorder; sleep wake disorders
Parent terms: is a disease of mental health; is a Neurologic Manifestations
Child terms with annotated genes: Dyssomnias (42); Parasomnias (35)
